Febrile Neutropenia
Homo sapiens, DisGeNET, all sources

UMLS: C0746883
Class: Disease or Syndrome

Score 0.1 to 0.3 (1):
- CSF3 (colony stimulating factor 3)

Score below 0.1, mostly text-mined (57):
- MBL2 (mannose binding lectin 2)
- CRP (C-reactive protein)
- CSF2 (colony stimulating factor 2)
- ANC (Anal canal carcinoma)
- UGT1A1 (UDP glucuronosyltransferase family 1 member A1)
- ALB (albumin)
- GPT (glutamic--pyruvic transaminase)
- IL6 (interleukin 6)
- CXCL8 (C-X-C motif chemokine ligand 8)
- ABCB1 (ATP binding cassette subfamily B member 1)
- CHPT1 (choline phosphotransferase 1)
- DHDDS (dehydrodolichyl diphosphate synthase subunit)
- CD14 (CD14 molecule)
- CCR5 (C-C motif chemokine receptor 5)
- CYP3A5 (cytochrome P450 family 3 subfamily A member 5)
- ACE (angiotensin I converting enzyme)
- ERBB2 (erb-b2 receptor tyrosine kinase 2)
- ERCC1 (ERCC excision repair 1, endonuclease non-catalytic subunit)
- ERCC2 (ERCC excision repair 2, TFIIH core complex helicase subunit)
- FGFR4 (fibroblast growth factor receptor 4)
- FMO3 (flavin containing dimethylaniline monoxygenase 3)
- GSTP1 (glutathione S-transferase pi 1)
- IFNG (interferon gamma)
- IL1A (interleukin 1 alpha)
- IL1B (interleukin 1 beta)
- IL2 (interleukin 2)
- ITPA (inosine triphosphatase)
- LAMC2 (laminin subunit gamma 2)
- LBP (lipopolysaccharide binding protein)
- MAP6 (microtubule associated protein 6)
- MDM2 (MDM2 proto-oncogene)
- MDM4 (MDM4 regulator of p53)
- ABCC1 (ATP binding cassette subfamily C member 1 (ABCC1 blood group))
- MSH3 (mutS homolog 3)
- MTHFR (methylenetetrahydrofolate reductase)
- PAEP (progestagen associated endometrial protein)
- REG1A (regenerating family member 1 alpha)
- SLCO1A2 (solute carrier organic anion transporter family member 1A2)
- TAFAZZIN (tafazzin, phospholipid-lysophospholipid transacylase)
- THAS (thoracoabdominal syndrome)
- TLR4 (toll like receptor 4)
- TP53 (tumor protein p53)
- TPMT (thiopurine S-methyltransferase)
- UGT1A (UDP glucuronosyltransferase family 1 member A complex locus)
- XRCC1 (X-ray repair cross complementing 1)
- ZIC3 (Zic family zinc finger 3)
- CARTPT (CART prepropeptide)
- KLK4 (kallikrein related peptidase 4)
- ADRM1 (ADRM1 26S proteasome ubiquitin receptor)
- WDHD1 (WD repeat and HMG-box DNA binding protein 1)
- MBL3P (mannose-binding lectin family member 3, pseudogene)
- TREM1 (triggering receptor expressed on myeloid cells 1)
- UGT1A7 (UDP glucuronosyltransferase family 1 member A7)
- NUDT15 (nudix hydrolase 15)
- HPSE2 (heparanase 2 (inactive))
- MCPH1 (microcephalin 1)
- SLC22A16 (solute carrier family 22 member 16)
